CDC7 (cell division cycle 7)
Homo sapiens, KEA3, PhosphoSitePlus 2021 library

Content: substrates from PhosphoSitePlus

Substrates (11):
- CDC7 (cell division cycle 7)
- CLSPN (claspin)
- DBF4 (DBF4-CDC7 kinase regulatory subunit)
- DTD1 (D-aminoacyl-tRNA deacylase 1)
- MCM2 (minichromosome maintenance complex component 2)
- MFAP1 (microfibril associated protein 1)
- NPM1 (nucleophosmin 1)
- NUCLEOLIN (nucleolin multifunctional protein)
- PSIP1 (PC4 and SRSF1 interacting protein 1)
- RAD18 (RAD18 E3 ubiquitin protein ligase)
- TOP2A (DNA topoisomerase II alpha)
